Organism: Homo sapiens
Source: ChEA3 tissue library, muscle
Content: genes co-expressed with the factor in samples of this tissue

Co-expressed genes (300):
AMBN, MUC16, FOXN1, NKD1, LRRC55, TMEM132C, CABS1, WNT6, OLFM3, RP11-119J18.1, GRHL3, WNT7B, OLIG3, IL9, SCEL, KRT4, NECTIN4, KRT15, GRHL2, BCL11B, EDAR, VGLL1, FAT2, SLCO2A1, FDCSP,
CRYAA, KRT13, NYNRIN, KRT1, WNT10A, FBN3, CXCL14, GREP1, SOSTDC1, BHMT, KRT5, CDH1, WIF1, IGFL1, IVL, COL17A1, RXFP2, GABRP, TRIM29, RHOV, MUC15, CRYGC, TIA1, KRTDAP, RAB25,
SNCAIP, KRT10, EPS8L1, RP11-962G15.2, ESRP1, EVPL, EFNA5, SACK1C, DUOXA1, MPPED1, CTD-2105E13.6, JPH4, CCL19, IRF6, RP11-44F21.4, CES5AP1, DCT, COL26A1, HOXB4, CFI, HS3ST6, KB-1269D1.8, STK26, SMARCA1, ST14,
WNT3, S100A14, PCSK9, HOXB3, SEMA3D, SFRP1, PLS3, EPHB2, RP11-652G5.2, RBBP8NL, CACNG4, BCL11A, ZNF334, DSG1, LYPD3, AC092170.1, ADAMTS18, SYCP2L, WSB1, FNBP1L, KANK4, A2ML1, RAB3C, SYT10, KLK5,
TDRP, WNT2B, PGAP1, ZNF711, CTPS2, LRP2, PGLYRP4, LEF1, RIMKLB, PTPRZ1, SLITRK1, COL3A1, SPINT1, UPK1B, COL27A1, IGKV2OR2-10, PLEKHA8, COL4A5, NDST3, GPR87, ARHGAP28, ASCL4, CALN1, PHF6, CASR,
ISM1, CAPZA3, SPRR3, DISP1, SULT1E1, EDNRA, FAT3, GPC3, GXYLT1, SOX21, SLITRK2, ELF5, AC006262.11, CCDC14, DRC11, ZNF84, GRIA4, C3orf36, PLEKHG4B, CERS3, PRSS8, KLK6, KLK8, ARGLU1, CHAT,
EML4, TTC3, DSC3, VWA2, CNTN4, EFNB2, PTCH1, KDF1, OR7E161P, VTCN1, TINCR, CDON, C1orf116, NRXN1, CGN, COL9A3, GRPR, RP11-195E2.1, MPO, SUCO, SPTBN2, LMX1B, SEMA6A, ALDH1A2, GATA3,
OVOL2, CAPNS2, PTPRF, MAL2, IGLON5, SLC6A2, ASIC2, COL9A2, ARHGEF19, SEMA3F, CDC42BPG, PAXBP1, NHSL3, MYEF2, ZNF83, MAP3K1, SLITRK6, DDX17, OR8S1, SEMA3A, DSC1, TCF12, ZNF618, ROBO1, PODXL,
RP11-524C21.1, OR7L1P, GPC4, HOOK1, MTMR11, LEMD1, RAP2C, RBM25, P2RX3, PCDHA6, PCDHGB6, LUC7L3, ZIC3, NOL4L, PRRC2B, NLGN4X, PRG3, RBM5, RIMS3, LSAMP, NAV2, AL591704.7, KCNH8, HUNK, LGALS7B,
SF3B1, NAB1, GLI3, ESRP2, TARDBPP2, MYO5B, TFAP2A, NMBR, MEX3A, SLC16A9, AXIN2, VANGL2, UPK2, SRSF11, GJB6, CFAP144, PSIP1, NECTIN1, ZNF750, ASXL1, USH1G, FLRT2, PABPC4L, ZBTB5, BRINP1,
HNRNPA1, PTK7, DCX, RP11-83M16.4, RP11-350D17.3, GALNT3, ADGRL1, APCDD1, GOLGA6L9, IGSF3, ZP4, ZNF558, CELSR1, VN1R51P, PKHD1L1, PENK, RP11-78F17.3, ROBO2, NET1, GPR173, NSD3, SLC25A36, REC8, HNRNPA3, PDS5B,
LAMB4, DNM1, PLCH2, TIMD4, TOP2B, EPM2AIP1, HMGB1, SEPTIN3, EFS, TMTC2, CPSF6, DCAF7, GDF7, LIM2, MSLN, PBX2, FHDC1, BASP1P1, MDFI, PNN, CCL21, DSC2, ARSF, MTND1P28, ASXL3

Transcription factor: TFAP2B (transcription factor AP-2 beta)
